Organism: Homo sapiens
Source: Harmonizome dataset DisGeNET Gene-Phenotype Associations
Set type: phenotype
Association: gene-phenotype associations curated from genetic association studies
Measurement: genetic association by data aggregation from genome-wide association and other genetic association studies

Genes (31):
ABCC8 AGRN AK9 ATP1A2 CACNA1A CDK13 CHRNA1 CHRNB1 CHRND CHRNE COL13A1 DOK7 FBP1 HNF1A HNF4A KCNJ11 KIF1A LRP4 MMACHC MUSK NAGS PTS RAPSN SCN4A SLC13A3
SLC19A3 SLC25A13 SPR THRA UCP2 ZNHIT3

Set: Drowsiness
Excessive daytime sleepiness. (Human Phenotype Ontology, HP_0002329)
Link: https://www.disgenet.org/browser/0/1/0/C0013144
